microRNA set: negative regulation of dendritic cell antigen processing and presentation (GO:0002605)
Species: Homo sapiens
Database: miEAA, GO Annotations indirect mature

microRNAs (110):
- hsa-let-7a-5p
- hsa-let-7b-5p
- hsa-let-7c-5p
- hsa-let-7d-5p
- hsa-let-7e-5p
- hsa-let-7f-5p
- hsa-let-7g-5p
- hsa-let-7i-5p
- hsa-miR-1-3p
- hsa-miR-1205
- hsa-miR-1252-3p
- hsa-miR-125a-3p
- hsa-miR-132-3p
- hsa-miR-1321
- hsa-miR-1470
- hsa-miR-155-5p
- hsa-miR-17-5p
- hsa-miR-182-5p
- hsa-miR-1827
- hsa-miR-18a-5p
- hsa-miR-190a-3p
- hsa-miR-1910-3p
- hsa-miR-198
- hsa-miR-19a-3p
- hsa-miR-19b-3p
- hsa-miR-202-3p
- hsa-miR-20a-5p
- hsa-miR-211-3p
- hsa-miR-2467-3p
- hsa-miR-27b-3p
- hsa-miR-297
- hsa-miR-3065-5p
- hsa-miR-30a-3p
- hsa-miR-30a-5p
- hsa-miR-3121-3p
- hsa-miR-3149
- hsa-miR-3163
- hsa-miR-320c
- hsa-miR-3529-3p
- hsa-miR-3609
- hsa-miR-3612
- hsa-miR-3665
- hsa-miR-377-5p
- hsa-miR-379-3p
- hsa-miR-380-3p
- hsa-miR-410-3p
- hsa-miR-411-3p
- hsa-miR-4257
- hsa-miR-4270
- hsa-miR-4276
- hsa-miR-4282
- hsa-miR-4287
- hsa-miR-4302
- hsa-miR-4418
- hsa-miR-4441
- hsa-miR-4450
- hsa-miR-4458
- hsa-miR-4469
- hsa-miR-4495
- hsa-miR-4500
- hsa-miR-4528
- hsa-miR-4537
- hsa-miR-455-3p
- hsa-miR-4637
- hsa-miR-4655-5p
- hsa-miR-4667-3p
- hsa-miR-4685-3p
- hsa-miR-4713-5p
- hsa-miR-4739
- hsa-miR-4756-5p
- hsa-miR-4768-5p
- hsa-miR-487b-3p
- hsa-miR-491-5p
- hsa-miR-5003-5p
- hsa-miR-5088-3p
- hsa-miR-509-3-5p
- hsa-miR-509-5p
- hsa-miR-548c-3p
- hsa-miR-5571-5p
- hsa-miR-567
- hsa-miR-5680
- hsa-miR-6086
- hsa-miR-629-3p
- hsa-miR-648
- hsa-miR-6499-3p
- hsa-miR-650
- hsa-miR-6511a-5p
- hsa-miR-6516-5p
- hsa-miR-657
- hsa-miR-6733-3p
- hsa-miR-675-3p
- hsa-miR-6754-5p
- hsa-miR-6756-5p
- hsa-miR-6766-5p
- hsa-miR-6777-5p
- hsa-miR-6825-5p
- hsa-miR-6833-3p
- hsa-miR-6845-3p
- hsa-miR-6857-5p
- hsa-miR-6867-3p
- hsa-miR-6873-3p
- hsa-miR-6889-5p
- hsa-miR-7-1-3p
- hsa-miR-7-2-3p
- hsa-miR-7113-3p
- hsa-miR-766-5p
- hsa-miR-8084
- hsa-miR-92a-2-5p
- hsa-miR-92a-3p
- hsa-miR-98-5p
